Set: TRAF6 mediated IRF7 activation in TLR7/8 or 9 signaling
Species: Homo sapiens
Database: Harmonizome dataset Reactome Pathways
Link: http://www.reactome.org/PathwayBrowser/#/R-HSA-975110
Set type: pathway
Association: protein-pathway associations from curated pathways
Measurement: association by literature curation

Genes (11):
DHX36, IRAK1, IRAK4, IRF7, MYD88, TLR7, TLR8, TLR9, TRAF6, UBE2N, UBE2V1
